GO term: glycolipid catabolic process
Species: Sus scrofa
Database: Gene Ontology annotations
Description: The chemical reactions and pathways resulting in the breakdown of glycolipid, a class of 1,2-di-O-acylglycerols joined at oxygen 3 by a glycosidic linkage to a carbohydrate part (usually a mono-, di- or tri-saccharide).
Identifier: GO:0019377
Synonyms: glycolipid breakdown; glycolipid catabolism; glycolipid degradation
Parent terms: is a glycolipid metabolic process; is a lipid catabolic process; is a carbohydrate derivative catabolic process
Child terms with annotated genes: galactolipid catabolic process (1); glycosphingolipid catabolic process (13)
Aspect: biological process
Evidence codes: IEA electronic annotation

Genes annotated directly (1):
- NAGA (alpha-N-acetylgalactosaminidase): involved in, IEA

Further genes annotated to more specific terms (13):
- GBA1 (glucosylceramidase beta 1)
- GBA2 (glucosylceramidase beta 2)
- HEXA (hexosaminidase subunit alpha)
- GLB1 (galactosidase beta 1)
- GM2A (ganglioside GM2 activator)
- NEU3 (neuraminidase 3)
- GBA3 (glucosylceramidase beta 3)
- GLA (galactosidase alpha)
- NEU4 (neuraminidase 4)
- NEU1 (neuraminidase 1)
- HEXB (hexosaminidase subunit beta)
- GALC (galactosylceramidase)
- NEU2 (neuraminidase 2)
